# GTP diphosphatase activity

Organism: Homo sapiens
Source: Gene Ontology annotations
Aspect: molecular function
Evidence codes: EXP inferred from experiment; IEA electronic annotation; ISS sequence or structural similarity

Catalysis of the reaction: GTP + H2O = GMP + H+ + diphosphate.

Genes annotated directly (2):
- ENPP3 (ectonucleotide pyrophosphatase/phosphodiesterase 3): enables, EXP PMID:29717535; IEA
- ENPP1 (ectonucleotide pyrophosphatase/phosphodiesterase 1): enables, ISS; IEA

Identifier: GO:0036219
Synonyms: GTP diphosphohydrolase (diphosphate-forming); guanosine 5'-triphosphate pyrophosphohydrolase; GTP diphosphohydrolase activity; GTP pyrophosphatase activity
Parent terms: is a nucleoside triphosphate diphosphatase activity
